Organism: Saccharomyces cerevisiae S288C
Source: Saccharomyces Genome Database phenotype annotations

Genes whose perturbation gives this phenotype (1):
- TPO1 (polyamine transporter TPO1): overexpression, classical genetics PMID:9920864

Phenotype: resistance to chemicals: normal (nickel(2+))
Parent terms: is a resistance to chemicals: normal
